Organism: Mus musculus
Source: miEAA, GO Annotations indirect mature

microRNAs (30):
mmu-let-7b-5p, mmu-miR-129-5p, mmu-miR-149-5p, mmu-miR-185-5p, mmu-miR-1941-3p, mmu-miR-1958, mmu-miR-1983, mmu-miR-19b-3p, mmu-miR-2183, mmu-miR-224-5p, mmu-miR-26a-5p, mmu-miR-296-3p, mmu-miR-340-5p, mmu-miR-344d-3p, mmu-miR-344e-3p, mmu-miR-345-3p, mmu-miR-3473a, mmu-miR-369-3p, mmu-miR-374b-5p, mmu-miR-410-3p, mmu-miR-412-3p, mmu-miR-463-3p, mmu-miR-466q, mmu-miR-5116, mmu-miR-654-3p,
mmu-miR-682, mmu-miR-703, mmu-miR-741-3p, mmu-miR-758-3p, mmu-miR-882

microRNA set: head morphogenesis (GO:0060323)
